# rno05322 Systemic lupus erythematosus

Organism: Rattus norvegicus
Source: miEAA, miRWalk Pathways mature

microRNAs (1):
- rno-miR-132-3p
